complex cortical dysplasia with other brain malformations 5
Rattus norvegicus, Rat Genome Database disease ontology annotations

A complex cortical dysplasia with other brain malformations that has material basis in autosomal dominant inheritance of heterozygous mutation in the tubulin beta 2A class IIa (TUBB2A) gene on chromosome 6p25.

Identifier: DOID:0090135
Synonyms: CDCBM5
Parent terms: is a autosomal dominant disease; is a complex cortical dysplasia with other brain malformations
Evidence codes: ISO sequence orthology

Genes annotated directly (1):
- Tubb2a (tubulin, beta 2A class IIa): ISO from OMIM; ISO from ClinVar PMID:25326637
